Organism: Sus scrofa
Source: Gene Ontology annotations
Aspect: molecular function
Evidence codes: IBA biological aspect of ancestor; IEA electronic annotation

Genes annotated directly (2):
- INPPL1 (inositol polyphosphate phosphatase like 1): enables, IBA
- INPP5A (inositol polyphosphate-5-phosphatase A): enables, IEA; IBA

Genes annotated directly: enables, IEA (6):
INPP5B INPP5E OCRL INPP5D INPP5K INPP5J

Further genes annotated to more specific terms (2):
SYNJ1, SYNJ2

GO term: inositol-polyphosphate 5-phosphatase activity
Catalysis of the reactions: D-myo-inositol 1,4,5-trisphosphate + H2O = myo-inositol 1,4-bisphosphate + phosphate, and 1D-myo-inositol 1,3,4,5-tetrakisphosphate + H2O = 1D-myo-inositol 1,3,4-trisphosphate + phosphate.
Identifier: GO:0004445
Parent terms: is a inositol trisphosphate phosphatase activity
Child terms with annotated genes: inositol-1,4,5-trisphosphate 5-phosphatase activity (4); inositol-1,3,4,5-tetrakisphosphate 5-phosphatase activity (1)
